Organism: Homo sapiens
Source: GeneSigDB
Tissue: Breast
Study organism: Human
Platform: Custom cDNA Array
Source paper: PMID 19101988, Table2a1

Genes (34):
- LDLRAD4 (low density lipoprotein receptor class A domain containing 4)
- VAV3 (vav guanine nucleotide exchange factor 3)
- ELAPOR1 (endosome-lysosome associated apoptosis and autophagy regulator 1)
- TBC1D9 (TBC1 domain family member 9)
- PDK2 (pyruvate dehydrogenase kinase 2)
- MYB (MYB proto-oncogene, transcription factor)
- GREB1 (growth regulating estrogen receptor binding 1)
- CSPG5 (chondroitin sulfate proteoglycan 5)
- SCNN1A (sodium channel epithelial 1 subunit alpha)
- EVL (Enah/Vasp-like)
- NPHP1 (nephrocystin 1)
- ARMCX2 (armadillo repeat containing X-linked 2)
- RUVBL2 (RuvB like AAA ATPase 2)
- ARRDC4 (arrestin domain containing 4)
- DNALI1 (dynein axonemal light intermediate chain 1)
- PKD1 (polycystin 1, transient receptor potential channel interacting)
- ALCAM (activated leukocyte cell adhesion molecule)
- IPO5 (importin 5)
- CCL18 (C-C motif chemokine ligand 18)
- KIF13B (kinesin family member 13B)
- IDO1 (indoleamine 2,3-dioxygenase 1)
- ERBB3 (erb-b2 receptor tyrosine kinase 3)
- CREB3L4 (cAMP responsive element binding protein 3 like 4)
- DMTF1 (cyclin D binding myb like transcription factor 1)
- EEF1A1 (eukaryotic translation elongation factor 1 alpha 1)
- SYT17 (synaptotagmin 17)
- WDR83OS (WD repeat domain 83 opposite strand)
- CELA3B (chymotrypsin like elastase 3B)
- SUSD3 (sushi domain containing 3)
- CCNE1 (cyclin E1)
- RERG (RAS like estrogen regulated growth inhibitor)
- UVRAG (UV radiation resistance associated)
- HOOK2 (hook microtubule tethering protein 2)
- FTH1 (ferritin heavy chain 1)

Signature: Breast_Habermann09_38genes
Table 2. Commonly differentially expressed genes for the comparisons of diploid genomically stable (dGS)  aneuploid genomically stable (aGS)  and aneuploid genomically unstable (aGU) breast carcinomas. The alpha-value denotes the probability that a gene had a smaller or equal significance by random permutation than the original significance as described earlier (Hyman et al.  2002). Genes having alpha-value below 0.05 were considered to be differentially expressed.
